# ZNF692 (zinc finger protein 692)

Organism: Homo sapiens
Source: ChEA3 tissue library, innate immunity
Content: genes co-expressed with the factor in samples of this tissue

Co-expressed genes (300):
PAM16, SMPD4, ETF1P2, STMN1P1, CYP4A22, SRSF9P1, AC130709.1, HNRNPCP7, RP11-144C15.1, RP11-343C2.7, KATNBL1P3, FCF1P1, RP11-325L12.5, PTTG1P1, RP11-301G19.2, RP11-100G15.12, BNIP3P8, AC013399.3, RP11-373N22.4, RP11-117N2.2, AC011431.1, RP11-91P24.3, OR7A19P, RP11-277I20.2, RP11-288C17.1,
ALB, PRSS29P, RP4-809F18.1, SSX2, AK4P2, RAD17P2, RP3-465N24.5, CHST4, ZNF560, FNDC9, ABCA11P, RP11-74C1.2, ALOX12P1, LYPD8, HMGN1P35, RP11-277I20.3, EEF1DP4, RP11-257K9.8, PHB1P3, RP4-631H13.6, NPM1P11, RPL12P44, OR7E59P, AC016549.1, OPN1SW,
DDX18P1, NOXRED1, CSRP3, ACAP1, AFP, SERBP1P3, RPS15AP1, CHCHD3P3, RAB40A, NVL, TEX13C, ZNF239, ARMC10P1, AC233755.1, RP4-682C21.2, ANKRD23, ZNF672, FUT5, RPSAP74, AC079199.2, RABIF, PCDHGA3, MYLK4, MRPL4, BMP3,
RP11-823P9.3, NDOR1, SCB-64M4.1, ABCA10, CCDC196, RP11-451F14.1, APOC4, RP11-208P4.1, PHB1P9, INKA1, ATF7, RP11-760D2.13, PLEKHB1, IRAG2, SETDB1, SMYD4, TCOF1, RP11-29O13.1, INPP5D, RHOT2, CSTL1, RTN4IP1, SSX2B, OLFML1, SLC25A35,
TAF6, CALM2P2, SEMA4F, VPS52, ABCF2, GCFC2, ZFTRAF1, DNAI7, RNASEH2C, TXNRD2, FAM86B3P, KLF17, RP11-383G6.4, NCLN, BRD3, BCAN, FAM78B, RP1-308E4.1, MRPL30, TSGA13, LCA5L, SHLD2P3, RP11-835E18.4, MLIP, HSP90AB7P,
SAMD15, CTD-2299E8.1, RNASE10, GDF5-AS1, SLC22A10, TIMCC, TBCC, CLUHP3, TBX6, CTC1, PRLHR, OR8S1, RPS4XP2, GOLGA6L1, ACTG1P20, ASB6, ADAMTS5, DDX41, MLST8, DDX55, AC002985.3, PRIM1, PRAP1, AC068044.1, GPR26,
PCDHGB8P, LAT2, GSTM2, POLA2, RP1-228H13.1, NFIC, NOP2, RPP21, USP21, IMMP1L, DEPDC5, RP11-777J24.1, AC010468.1, MYL12BP1, NAA80, NIFKP4, CD27, CIBAR2, UPK1B, CCDC163, PCDHAC2, DNAJC4, NME8, SF3A2, SIMC1,
SNRPA, SUN3, MLXIP, NDUFV1, INTS14, DDX11, SRM, SLC39A4, CPSF1, CXXC1, SEC22A, FAM9B, ABHD14B, CBX3P2, ERAL1, BANF1, ARL17B, LRP2BP, SNAPC4, MAN2C1, MAB21L4, PTK2B, HAUS5, RP11-295H24.3, BCAS1,
SIRT6, SEPTIN7P7, TIMM17B, CTD-2369P2.12, ZFAND2B, ADGRG5, BMS1P1, SAXO6, CTD-2301A4.3, SPDYE1, STAG3L1, IKZF3, METTL26, UCK1, RPL7AP26, MFNG, RP11-163E9.1, PMPCA, DMKN, STRADA, RP11-462B18.1, IRF3, MRPL2, C1QTNF9, POLRMT,
USP9YP4, NMUR1, CFHR1, WDR62, TRMT10B, ZBED6, CTD-2349B8.1, UQCC3, MDH2, P4HTM, CYP4B1, FCRL1, MROH6, AP005901.1, DGKZ, CSNK2B, SLC25A41, RP11-384K6.6, RECQL4, RABEP2, ENTPD6, EIF3G, DOHH, TAF10, CYP3A43,
PA2G4, P2RY2, POLD2, ZG16, THAP6, ANAPC15, MDM4, JMJD8, ZC3H12B, RPS2, CASQ2, DNAJC17, BSCL2, NPRL3, CCDC159, KRI1, INPP5B, HOGA1, EIF4EBP1, INO80E, ZNF335, LURAP1, SLC25A10, METTL5, TOMM6,
GOLGA2P11, ZNF660, ASB16, GLI4, LINC03042, USP20, RBM48, PYCR2, CTB-50L17.14, RPUSD4, KRIT1, WDR55, WDR18, FRS3, MAZ, DUS1L, RPL7A, NOSTRIN, RPL27, PPIAP21, RPL8, SAMD10, RPS16P9, DDX39B, VARS1
